Organism: Mus musculus (genes given as human orthologs)
Source: Harmonizome dataset MPO Gene-Phenotype Associations
Set type: phenotype
Association: gene-phenotype associations from phenotyping studies of knockout mice
Measurement: association by various assays depending on phenotype

Genes (27):
TRIP10, STRA6, SESN2, CEBPA, PIK3R1, MARK3, BGLAP, SLC2A4, NPY1R, PRKCQ, ACOT11, FABP5, PRKCA, BBS12, COL5A3, INS, MARK2, E2F1, STEAP4, GATM, AKT2, ITPRID2, TNKS2, TBC1D4, TLR2,
PPARG, PRKCI

Gene set: abnormal adipocyte glucose uptake
anomaly in the ability of adipocytes to take in glucose (Mammalian Phenotype Ontology, MP_0004185)
Link: http://www.informatics.jax.org/searches/Phat.cgi?id=MP:0004185
